GO term: negative regulation of interleukin-1 beta production
Species: Drosophila melanogaster
Database: Gene Ontology annotations
Description: Any process that stops, prevents, or reduces the frequency, rate, or extent of interleukin-1 beta production.
Identifier: GO:0032691
Synonyms: down regulation of interleukin-1 beta production; down-regulation of interleukin-1 beta production; downregulation of interleukin-1 beta production; negative regulation of IL-1 beta production
Parent terms: is a regulation of interleukin-1 beta production; is a negative regulation of interleukin-1 production
Regulates: negatively regulates interleukin-1 beta production
Aspect: biological process
Evidence codes: IEA electronic annotation

Genes annotated directly (1):
- CG30392 (uncharacterized protein): involved in, IEA
